Gene list: Xanthinuria type 1
Species: Homo sapiens
Database: Enrichr library Rare Diseases AutoRIF ARCHS4 Predictions
Set type: genes associated with a disease
Resource: https://amp.pharm.mssm.edu/geneshot/

Genes (200):
ABCD1 ACP5 ACSL1 ADA2 ADAP2 ADCY7 ADGRE2 AIF1 AMPD3 AOAH AP5B1 APOBR ARAP1 ARPC1B ASAH1 B4GALT1 BCL3 BTN1A1 C1QA C1QC C3AR1 C5AR1 CAPG CCR1 CCR5
CCRL2 CD14 CD163 CD180 CD68 CD84 CD86 CEBPB CHRDL2 CLCN7 CMKLR1 CPVL CREG1 CSF1R CSN1S1 CSN1S2AP CSN2 CSN3 CTSA CTSB CTSD CTSS CTSZ CXCL16 CYBA
CYBB CYP27A1 CYTH4 ELF5 EMILIN2 FCER1G FCGR1A FCGRT FERMT3 FLVCR2 FMN1 FOLR2 FPR3 FTL FUCA1 GAA GGTA1P GM2A GNS GPNMB GPR84 GPX1 GRN HCK HEXA
HEXB HK3 HLA-DRB1 HMOX1 HNMT ICAM1 IFI30 IFNGR2 IGSF6 IL10RA IL17RA IL6R IRF5 ITGAM ITGAX KCNJ1 KCNK13 KCNQ1 LALBA LAPTM5 LGALS9 LGMN LHFPL2 LILRA6 LILRB1
LILRB2 LILRB3 LILRB4 LILRB5 LITAF LRRC25 LY86 LY96 MAN2B1 METRNL MGAT1 MITF MLANA MMP19 MMP9 MPEG1 MRC1 MS4A4A MS4A6A MS4A7 MSC MYO9B NCF2 NCF4 NCKAP1L
NINJ1 NPC2 NPL NR1H3 OLAH OSCAR OSGIN1 P2RY6 PARP12 PIK3AP1 PIK3R5 PILRA PKD2L1 PLA2G7 PLAUR PLCB2 PLEKHO2 PRKCD PSAP PTAFR PTPRE RAB20 RAB32 RAB7B RHOG
RIN3 RNASE1 RNF19B RPS6KA1 SAMHD1 SCPEP1 SIGLEC1 SIGLEC9 SIRPA SLAMF8 SLC15A3 SLC16A6 SLC37A2 SLC43A2 SLC43A3 SLC7A7 SLC8B1 SPHK1 SPI1 SQOR STAB1 STAT5A STX11 STXBP2 TBXAS1
TCIRG1 TEKTIP1 TFEC THEMIS2 TLR2 TMBIM1 TMEM127 TNFAIP2 TNFRSF14 TNFRSF1B TNFSF13 TNIP1 TOM1 TPP1 TPRA1 TREM2 TRPM2 TRPV2 TYMP TYROBP UNC93B1 VAV1 VSIG4 WDR81 ZMYND15
